18451147-Table3
Homo sapiens, Harmonizome dataset GeneSigDB Published Gene Signatures

Study: PMID:18451147
Link: http://genesigdb.org/genesigdb/signaturedetail.jsp?signatureId=18451147-Table3
Set type: PubMedID
Association: gene-PubMedID associations by PubMedID of publication reporting gene signature
Measurement: association by data aggregation

Genes (21):
CXCL14 DKK3 SLC2A3 FSCN1 RRAS UGT1A6 ARHGDIA CALU ST13 ARHGAP1 PSMD2 GCLC ALCAM THBS1 EIF4A1 AKR1C3 PTTG1 HOXD8 ITGA5 GPNMB RHOG
